microRNA set: 4-trimethylammoniobutyraldehyde dehydrogenase activity (GO:0047105)
Species: Homo sapiens
Database: miEAA, GO Annotations indirect mature

microRNAs (73):
hsa-miR-100-5p, hsa-miR-106b-5p, hsa-miR-124-3p, hsa-miR-1250-3p, hsa-miR-1252-5p, hsa-miR-1255b-2-3p, hsa-miR-128-3p, hsa-miR-1283, hsa-miR-1321, hsa-miR-135a-3p, hsa-miR-155-5p, hsa-miR-17-5p, hsa-miR-181a-5p, hsa-miR-181b-5p, hsa-miR-181c-5p, hsa-miR-181d-5p, hsa-miR-185-5p, hsa-miR-192-5p, hsa-miR-194-3p, hsa-miR-20a-5p, hsa-miR-20b-3p, hsa-miR-20b-5p, hsa-miR-215-5p, hsa-miR-27a-3p, hsa-miR-30a-3p,
hsa-miR-30d-3p, hsa-miR-30e-3p, hsa-miR-3134, hsa-miR-3162-5p, hsa-miR-323b-5p, hsa-miR-34a-5p, hsa-miR-3614-5p, hsa-miR-3928-3p, hsa-miR-410-5p, hsa-miR-4275, hsa-miR-4276, hsa-miR-4306, hsa-miR-4325, hsa-miR-4434, hsa-miR-4516, hsa-miR-4519, hsa-miR-4531, hsa-miR-4534, hsa-miR-4644, hsa-miR-4662a-3p, hsa-miR-4690-5p, hsa-miR-4703-3p, hsa-miR-4739, hsa-miR-4756-5p, hsa-miR-4793-3p,
hsa-miR-494-5p, hsa-miR-497-5p, hsa-miR-5000-5p, hsa-miR-5190, hsa-miR-5192, hsa-miR-519d-3p, hsa-miR-561-5p, hsa-miR-5703, hsa-miR-582-3p, hsa-miR-6716-5p, hsa-miR-6760-5p, hsa-miR-6770-5p, hsa-miR-6816-3p, hsa-miR-6830-5p, hsa-miR-711, hsa-miR-802, hsa-miR-8060, hsa-miR-8070, hsa-miR-8075, hsa-miR-8082, hsa-miR-890, hsa-miR-92a-3p, hsa-miR-93-5p
